# Voltage-dependent calcium channel, gamma subunit

Organism: Homo sapiens
Source: Harmonizome dataset InterPro Predicted Protein Domain Annotations
Set type: protein domain
Association: protein-protein domain associations by sequence similarity to domain signatures
Measurement: association by computational motif search

Genes (8):
CACNG8, CACNG7, CACNG1, CACNG2, CACNG5, CACNG3, CACNG4, CACNG6

Link: https://www.ebi.ac.uk/interpro/entry/IPR008368
